# glial cell migration

Organism: Macaca mulatta
Source: Gene Ontology annotations
Aspect: biological process
Evidence codes: IEA electronic annotation; ISS sequence or structural similarity

The orderly movement of a glial cell, non-neuronal cells that provide support and nutrition, maintain homeostasis, form myelin, and participate in signal transmission in the nervous system.

Genes annotated directly (3):
- TGFB2 (transforming growth factor beta 2): involved in, ISS; IEA
- CD9 (CD9 molecule): involved in, IEA
- AZU1 (azurocidin 1): involved in, IEA

Further genes annotated to more specific terms (12):
- ADAT2 (adenosine deaminase tRNA specific 2)
- ADGRG1 (adhesion G protein-coupled receptor G1)
- CCL3 (chemokine (C-C motif) ligand 3)
- DAB2IP (DAB2 interacting protein)
- HEXB (hexosaminidase subunit beta)
- LAMB1 (laminin subunit beta 1)
- RELN (reelin)
- RTN4 (reticulon 4)
- SRGAP2 (SLIT-ROBO Rho GTPase activating protein 2)
- SUN1 (Sad1 and UNC84 domain containing 1)
- SUN2 (Sad1 and UNC84 domain containing 2)
- ZMIZ1 (zinc finger MIZ-type containing 1)

Identifier: GO:0008347
Synonyms: glia cell migration
Parent terms: is a cell migration; part of gliogenesis
Child terms with annotated genes: telencephalon glial cell migration (10); astrocyte cell migration (2)
